Organism: Caenorhabditis elegans
Source: WormEnrichr library GO Biological Process GeneRIF Predicted zscore
Set type: genes predicted for the term from their co-expression with genes already linked to it

Genes (200):
dop-2 cdka-1 tpa-1 klu-1 unc-36 jip-1 twk-2 nep-11 rbf-1 gbb-2 K09E4.4 twk-17 mpz-1 daf-37 camt-1 kvs-3 dmsr-1 F21D12.3 unc-104 abts-3 ace-2 pghm-1 xbx-5 cest-26 ncx-4
pdfr-1 dgk-5 unc-79 pck-1 glb-24 mec-1 rskn-2 aat-5 unc-11 mgl-2 Y54G2A.26 nlp-14 nlp-8 cccp-1 dmsr-8 plc-1 dkf-2 unc-73 nhr-88 pitp-1 dop-5 ilcr-1 ckr-2 unc-13 unc-103
kcnl-3 egl-4 unk-1 npr-16 pde-4 unc-58 ncs-2 nep-26 arcp-1 frpr-5 unc-7 K02F2.5 C03H5.6 unc-25 prhg-1 kin-1 F20D6.8 marc-5 tom-1 unc-14 kin-2 snt-4 cab-1 mrp-1 kcnl-1
trk-1 gpa-7 rab-3 C26D10.6 W05F2.7 nkb-1 qui-1 nep-2 tmc-1 F10E7.9 mgl-3 mfsd-6 gcy-28 cha-1 F28E10.1 egl-10 unc-9 scd-2 unc-2 tbc-8 pes-7 cebp-1 saeg-1 nep-21 hif-1
mbl-1 rimb-1 mec-18 DH11.5 kcc-2 pkc-1 snt-5 ptl-1 olrn-1 lev-10 ZK121.2 ida-1 cpna-5 nrx-1 gpcp-1 cah-3 lgc-39 dyn-1 lim-9 shl-1 rgs-6 T12A7.2 lec-3 zyx-1 glc-3
ceh-14 pll-1 lfi-1 Y105C5A.15 eat-6 mca-3 T28D6.5 glt-4 F28C1.3 zfh-2 unc-77 gnrr-4 ZC581.9 trp-1 trp-2 tag-180 eat-4 K05F1.6 H10E21.5 lin-18 unc-10 egl-21 exp-2 klp-4 ncr-1
F32B5.7 avr-15 sipa-1 aex-3 unc-18 apt-9 H11E01.3 gar-2 gbb-1 unc-41 pde-1 catp-7 lgc-56 F54G2.1 seb-3 frm-8 unc-43 tyra-3 clh-2 hda-4 nca-2 pde-6 C34F6.10 gar-1 nrsn-1
T19D12.6 clip-1 ampd-1 dgk-1 Y71G10AR.4 rpy-1 azin-1 npr-28 tub-2 unc-53 sbt-1 egl-2 madd-4 akap-1 gem-1 unc-49 unc-80 T04C9.1 ceh-18 amt-3 lin-14 egl-8 daf-5 tax-6 unc-16

Gene list: metal ion transport (GO:0030001)
